Organism: Homo sapiens
Source: Harmonizome dataset GO Molecular Function Annotations 2023
Set type: molecular function
Association: gene-molecular function associations from curated gene annotations
Measurement: association by literature curation

Genes (8):
- DLG4 (discs large MAGUK scaffold protein 4)
- LY6G6E (lymphocyte antigen 6 family member G6E (pseudogene))
- LY6H (lymphocyte antigen 6 family member H)
- LYNX1 (Ly6/neurotoxin 1)
- NRXN1 (neurexin 1)
- PSCA (prostate stem cell antigen)
- RAPSN (receptor associated protein of the synapse)
- SLURP2 (secreted LY6/PLAUR domain containing 2)

Gene set: acetylcholine receptor binding
Interacting selectively and non-covalently with an acetylcholine receptor. (Gene Ontology, GO_0033130)
Link: http://amigo.geneontology.org/amigo/term/GO:0033130
